PHF20 (Homo sapiens): relations recorded in MSigDB transcription factor motif sets

PHF20 has its expression controlled by ARNT; E2F1; E4F1; MAX; MYC; MYCN; SP1; SREBF1; VDR.